Organism: Drosophila melanogaster
Source: FlyBase phenotype annotations (phenotypic class, or the anatomical structure affected)

Genes whose perturbation gives this phenotype (3):
- croc (crocodile): croc<5F59> PMID:7915837
- hkb (huckebein): hkb<2> PMID:7915837
- tor (torso): tor<4> PMID:7915837

Phenotype: embryonic/larval labral nerve
Nerve of the larval head that carries axons from the labral sense organs (dorsal pharyngeal sense organ, dorsopharyngeal organ and pharyngeal chordotonal organ) to the tritocerebrum (Schmidt-Ott et al., 1994; Hartenstein et al., 2018; Kendroud et al., 2018). It joins the hypopharyngeal nerve and the frontal connective to form the pharyngeal nerve (Hartenstein et al., 2018; Kendroud et al., 2018).
Identifier: FBbt:00001966
Synonyms: LbrN
Parent terms: is a embryonic/larval head nerve; is a labral nerve; part of larval labral segment
